spermidine metabolic process
Aspergillus nidulans FGSC A4, Gene Ontology annotations

The chemical reactions and pathways involving spermidine, N-(3-aminopropyl)-1,4-diaminobutane.

Identifier: GO:0008216
Synonyms: spermidine metabolism
Parent terms: is a polyamine metabolic process
Child terms with annotated genes: spermidine biosynthetic process (2)
Aspect: biological process
Evidence codes: IBA biological aspect of ancestor

Genes annotated directly (1):
- ANIA_08075 (deoxyhypusine synthase): involved in, IBA

Further genes annotated to more specific terms (2):
ANIA_08231, ANIA_00687
